GO term: semi-lunar valve development
Species: Homo sapiens
Database: Gene Ontology annotations
Description: The process whose specific outcome is the progression of a semi-lunar valve over time, from its formation to the mature structure.
Identifier: GO:1905314
Synonyms: semilunar valve development; semilunar valves development
Parent terms: is a heart valve development
Child terms with annotated genes: aortic valve development (44); pulmonary valve development (24)
Aspect: biological process
Evidence codes: IEA electronic annotation; ISS sequence or structural similarity

Genes annotated directly (1):
- BMPR2 (bone morphogenetic protein receptor type 2): involved in, ISS; IEA

Further genes annotated to more specific terms (47):
NOTCH2 ROBO2 TNFRSF1A TIE1 RHOA STRA6 ROCK1 SLIT3 TBX20 TGFB2 SMAD6 ADAMTS19 TWIST1 HEY2 SNAI2 ADAMTS5 ELN TNFRSF1B GJA5 ROCK2 BMP4 TGFB1 SOX9 NPPA EFNA1
GATA3 NKX2-5 HEYL GATA5 HEY1 EMILIN1 SLIT2 AXIN2 RBPJ TGFBR2 GATA4 NOTCH1 CDH11 SNAI1 NFATC1 DLL4 RB1 SMAD2 BMP2 JAG1 NOS3 ROBO1
